Organism: Xenopus tropicalis
Source: Alliance of Genome Resources disease annotations
Evidence codes: IEA electronic annotation

Associated genes (1):
- slc5a5 (solute carrier family 5 member 5): implicated via orthology, IEA based on SLC5A5 (Hsa)

Disease: thyroid dyshormonogenesis 1
A familial thyroid dyshormonogenesis that has material basis in homozygous or compound heterozygous mutation in SLC5A5 on chromosome 19p13.11.
Identifier: DOID:0112185
Synonyms: genetic defect in thyroid hormonogenesis 1; Hypothyroidism, Congenital, due to Dyshormonogenesis, 1; iodide accumulation, transport, or trapping defect; iodine accumulation, transport, or trapping defect; SLC5A5-RELATED CONDITION; TDH1
Parent terms: is a autosomal recessive disease; is a familial thyroid dyshormonogenesis
